GO term: cortical microtubule
Species: Aspergillus nidulans FGSC A4
Database: Gene Ontology annotations
Description: Arrays of microtubules underlying and connected to the plasma membrane in the cortical cytosol.
Identifier: GO:0055028
Parent terms: is a cytoplasmic microtubule; part of cortical microtubule cytoskeleton
Aspect: cellular component
Evidence codes: IEA electronic annotation

Genes annotated directly (1):
- klpA: is active in, IEA
